Organism: Homo sapiens
Source: Harmonizome dataset Reactome Pathways 2024
Set type: pathway
Association: protein-pathway associations from curated pathways
Measurement: association by literature curation

Genes (54):
FGFR2, HRAS, PIK3C3, FLT3LG, FGF10, FGF19, FGF18, KL, GAB1, PIK3CB, TRIB3, SOS1, FGF16, MAPK3, FGF5, KLB, FGF23, NRAS, PIK3R4, FGF20, PDE3B, KRAS, THEM4, FGF2, FGF3,
TLR9, INSR, FGFR1, FGF22, PIK3R1, FGF4, GRB2, FLT3, FGFR4, FGF1, PTPN11, FGF8, GAB2, FGF9, FGF7, PIK3CA, MAPK1, FRS2, IRS2, PDPK1, FGFR3, SHC1, AKT2, FGF6, PIK3R2,
FGF17, IRS1, GRB10, INS

Set: Insulin receptor signalling cascade
Link: https://reactome.org/PathwayBrowser/#/R-HSA-74751
